# histone mRNA metabolic process

Organism: Homo sapiens
Source: miEAA, miRPathDB GO Biological process mature

microRNAs (1):
hsa-miR-30a-5p
